Organism: Homo sapiens
Source: Human Phenotype Ontology gene annotations

Genes with this phenotype in their diseases (2):
- RHAG (Rh associated glycoprotein): overhydrated hereditary stomatocytosis (OMIM:185000)
- SLC2A1 (solute carrier family 2 member 1): Hereditary cryohydrocytosis with reduced stomatin (ORPHA:168577, frequent)

Phenotype: Increased intracellular sodium
An abnormally increased sodium concentration in the cytosol.
Identifier: HP:0003575
Synonyms: High intracellular Na; Increased intracellular Na+ levels
Parent terms: is a Abnormal cellular physiology
